Set: Asthma
Species: Homo sapiens
Database: Harmonizome dataset DisGeNET Gene-Disease Associations
Description: A chronic respiratory disease manifested as difficulty breathing due to the narrowing of bronchial passageways.. Tendency of the smooth muscle of the tracheobronchial tree to contract more intensely in response to a given stimulus than it does in the response seen in normal individuals. This condition is present in virtually all symptomatic patients with asthma. The most prominent manifestation of this smooth muscle contraction is a decrease in airway caliber that can be readily measured in the pulmonary function laboratory.|A form of bronchial disorder with three distinct components: airway hyper-responsiveness (RESPIRATORY HYPERSENSITIVITY), airway INFLAMMATION, and intermittent AIRWAY OBSTRUCTION. It is characterized by spasmodic contraction of airway smooth muscle, WHEEZING, and dyspnea (DYSPNEA, PAROXYSMAL).|A bronchial disease that is characterized by chronic inflammation and narrowing of the airways, which is caused by a combination of environmental and genetic factors resulting in recurring periods of wheezing (a whistling sound while breathing), chest tightness, shortness of breath, mucus production and coughing. The symptoms appear due to a variety of triggers such as allergens, irritants, respiratory infections, weather changes, excercise, stress, reflux disease, medications, foods and emotional anxiety. (Experimental Factor Ontology, EFO_0000270)
Link: https://www.disgenet.org/browser/0/1/0/C0856716
Set type: disease
Association: gene-disease associations curated from genetic association studies
Measurement: genetic association by data aggregation from genome-wide association and other genetic association studies

Genes (1942):
A2M, AANAT, ABCA1, ABCA13, ABCB1, ABCB6, ABCC1, ABCC2, ABCC3, ABCC4, ABCC9, ABCD1, ABO, ABTB3, ACAA1, ACAD8, ACE, ACE2, ACHE, ACKR1, ACKR3, ACMSD, ACOT7, ACP1, ACSL3,
ACTA1, ACTB, ACTBL2, ACTG1, ACTG2, ACVR1, ACVR1B, ACVR2A, ADA, ADA2, ADAM10, ADAM12, ADAM17, ADAM33, ADAM8, ADAMTS12, ADAMTS14, ADAMTS4, ADAMTS9, ADAMTSL1, ADCY10, ADCY2, ADCY9, ADCYAP1R1, ADGRA1,
ADGRL1, ADGRL3, ADH1B, ADH5, ADIPOQ, ADM, ADORA1, ADORA2A, ADRA1A, ADRA1B, ADRA2B, ADRB2, AFM, AGER, AGO2, AGR2, AGT, AGTR1, AGTR2, AGXT, AHNAK, AHR, AHSA1, AHSG, AICDA,
AIFM1, AIMP2, AKAP13, AKAP6, AKR1B1, AKT1, AKT2, ALCAM, ALDH2, ALDH3A1, ALDH3A2, ALDH7A1, ALK, ALLC, ALMS1, ALOX15, ALOX15B, ALOX5, ALOX5AP, ALPL, AMELX, AMH, ANGPT1, ANK1, ANKEF1,
ANKRD42, ANO1, ANO3, ANP32B, ANPEP, ANXA1, ANXA2, ANXA4, ANXA5, ANXA6, AOAH, AOC1, AP1S3, AP2A2, AP3B1, AP5B1, APBB3, APOA1, APOBEC3B, APOBEC3C, APOBR, APOE, APP, APRT, AR,
AREG, ARG1, ARG2, ARHGAP24, ARHGAP31, ARHGEF1, ARHGEF12, ARHGEF2, ARHGEF28, ARHGEF5, ARIH1, ARMH1, ARRB2, ARRDC1, ARSA, ARVCF, ASXL3, ATF3, ATF4, ATF6, ATG16L1, ATG5, ATG7, ATM, ATN1,
ATP12A, ATP2A2, ATP2A3, ATP4A, ATP5F1A, ATP5F1B, ATPAF1, ATRN, ATXN2, AURKA, AURKB, AVP, AXL, B3GAT1, BACH2, BATF, BATF3, BAX, BBC3, BBS1, BCL11B, BCL2, BCL2L1, BCL6, BDKRB1,
BDKRB2, BDNF, BECN1, BEST1, BGLAP, BID, BIRC2, BIRC3, BIRC5, BLK, BLTP1, BMAL1, BMPR1B, BMPR2, BNC2, BNIP3, BPIFA1, BRCA2, BRD2, BRD4, BRS3, BSG, BST1, BTK, BTNL2,
C3, C3AR1, C4A, C4orf50, C5, C5AR1, C6, C9orf72, CA10, CA14, CA2, CACNG6, CALB2, CALCA, CALCR, CALU, CAMK4, CAMP, CAP1, CARD10, CARD11, CARM1, CARMIL2, CASP1, CASP10,
CASP8, CASP9, CAT, CAV1, CAVIN1, CBL, CBLIF, CCDC167, CCDC28B, CCDC33, CCDC39, CCDC40, CCHCR1, CCK, CCL1, CCL11, CCL13, CCL15, CCL17, CCL18, CCL19, CCL2, CCL20, CCL21, CCL22,
CCL24, CCL26, CCL27, CCL28, CCL3, CCL3L1, CCL5, CCL7, CCL8, CCN2, CCN4, CCND1, CCNE1, CCNO, CCR1, CCR10, CCR2, CCR3, CCR4, CCR5, CCR6, CCR7, CCR8, CCR9, CD14,
CD151, CD160, CD163, CD19, CD1D, CD2, CD200, CD244, CD247, CD27, CD274, CD276, CD28, CD33, CD34, CD36, CD38, CD40, CD44, CD46, CD48, CD53, CD63, CD68, CD69,
CD80, CD86, CD93, CDC42, CDC42EP4, CDH1, CDH13, CDH17, CDHR3, CDIP1, CDK13, CDK2, CDK9, CDKAL1, CDKN1A, CDKN1B, CDKN1C, CDKN3, CDON, CDSN, CEACAM5, CEACAM6, CEL, CEP43, CEP68,
CETN1, CETP, CFAP298, CFAP300, CFAP97, CFL1, CFTR, CHAT, CHEK1, CHI3L1, CHIA, CHIT1, CHL1, CHM, CHML, CHRM1, CHRM2, CHRM3, CHRNA2, CHRNA3, CHRNA5, CHST8, CIB1, CIB2, CIITA,
CISH, CKAP4, CKLF, CLASP1, CLC, CLCA1, CLDN18, CLDN4, CLEC10A, CLEC11A, CLEC16A, CLEC4E, CLEC7A, CLN3, CLOCK, CLSTN1, CLU, CMA1, CMYA5, CNGB1, CNPY3, CNR2, COG6, COL11A2, COL1A1,
COL26A1, COL4A3, COL4A5, COL5A1, COL5A2, COL6A1, COL6A2, COL6A5, COL9A1, COL9A2, COL9A3, COMMD10, COMP, COMT, CORT, COX4I2, COX5A, COX8A, CPA3, CPA4, CPB2, CPOX, CPSF4, CR1, CR2,
CRB1, CREB1, CREBBP, CRH, CRHR1, CRHR2, CRIM1, CRIP1, CRIPTO, CRISPLD2, CRK, CRLF2, CRNN, CRP, CRTAM, CRYBG1, CRYGC, CRYZ, CSF1R, CSF2, CSF2RA, CSF2RB, CSF3, CSMD1, CST1,
CST2, CST3, CST4, CSTA, CTCF, CTLA4, CTNNA1, CTNNA3, CTNNAL1, CTNNB1, CTNNBL1, CTNND2, CTSA, CTSD, CTSG, CTSK, CTSS, CTTN, CX3CL1, CX3CR1, CXCL1, CXCL10, CXCL11, CXCL12, CXCL14,
CXCL16, CXCL17, CXCL2, CXCL5, CXCL8, CXCL9, CXCR1, CXCR2, CXCR3, CXCR4, CXCR5, CXCR6, CYBA, CYBB, CYFIP2, CYLD, CYP11A1, CYP1A1, CYP1A2, CYP1B1, CYP24A1, CYP27A1, CYP27B1, CYP2B6, CYP2C19,
CYP2C8, CYP2C9, CYP2E1, CYP2J2, CYP2R1, CYP3A4, CYP3A5, CYP3A7, CYP4F3, CYSLTR1, CYSLTR2, D2HGDH, DACT1, DACT2, DACT3, DAD1, DAG1, DAP3, DBNL, DCANP1, DCBLD2, DCLK3, DCN, DCTN4, DDIT3,
DDR1, DDX1, DDX39B, DDX41, DECR1, DEFB1, DENND1B, DEXI, DGKB, DGKE, DGKG, DGKH, DGUOK, DICER1, DISP1, DKK1, DLL1, DLL3, DLL4, DMD, DMRT1, DNAAF1, DNAAF11, DNAAF19, DNAAF2,
DNAAF3, DNAAF4, DNAAF5, DNAAF6, DNAH1, DNAH11, DNAH5, DNAI1, DNAI2, DNAJB13, DNAL1, DNASE1L3, DNER, DNM1L, DNMT1, DNTT, DOCK5, DOCK8, DOK7, DPH1, DPP10, DPP4, DPP6, DRC1, DRC2,
DRC4, DTD1, DTL, DUSP1, DUSP10, DYM, EAF2, EBI3, EBNA1BP2, EBP, ECSCR, EDN1, EDN2, EDNRA, EDNRB, EEFSEC, EFEMP2, EFHC1, EFHD2, EFL1, EFNA1, EGF, EGFR, EGLN3, EGR1,
EHF, EHMT1, EIF1, EIF2AK2, EIF2AK3, EIF4E, ELANE, ELAVL2, ELF5, ELN, ELOA, ELOB, ELOC, ELP1, EMP1, EMSY, ENO1, ENPP1, ENTPD1, ENTPD8, EPHA3, EPHA5, EPHB2, EPHX1, EPX,
ERAS, ERBB2, ERBB3, ERBB4, ERCC2, EREG, ERO1B, ESPL1, ESR1, ESR2, ESRRB, ETS1, ETS2, ETV4, EVI5, EXD1, EZR, F10, F13A1, F2R, F2RL1, F3, F7, FABP1, FABP4,
FADS1, FADS2, FAIM2, FAM13A, FAM167A, FANCC, FAS, FASLG, FBLN1, FBRS, FBXL20, FBXL7, FBXO6, FBXO8, FCER1A, FCER1G, FCER2, FCGR2A, FCGR2B, FCGR2C, FCGR3A, FCGR3B, FCGRT, FCRL3, FCRL5,
FDXR, FER, FERRY3, FEV, FFAR2, FFAR3, FGA, FGF1, FGF13, FGF2, FGF8, FGFR1, FHL2, FHL5, FKBP4, FKBP5, FLAD1, FLCN, FLG, FLNC, FLT1, FLT3LG, FLVCR1, FMC1-LUC7L2, FMR1,
FN1, FOS, FOSB, FOSL1, FOSL2, FOXA1, FOXA2, FOXH1, FOXJ1, FOXM1, FOXO1, FOXO3, FOXP1, FOXP3, FOXP4, FPR2, FRMD6, FSD1, FSD1L, FSIP1, FST, FSTL1, FSTL3, FTCDNL1, FTO,
FUT2, FYN, FZD4, G6PD, GAB1, GABPA, GABRQ, GADD45G, GALNT17, GAPDH, GAS1, GAS2L2, GAS6, GATA1, GATA2, GATA3, GATD3, GC, GCG, GCLC, GCLM, GCNA, GDE1, GFRA4, GGACT,
GGCT, GGT1, GGTLC1, GGTLC3, GHRH, GHRL, GIMAP4, GIMAP5, GJA1, GLA, GLB1, GLCCI1, GLDC, GLI2, GLP1R, GLT1D1, GNAI1, GNAO1, GNAS, GNPDA2, GORASP1, GOT1, GP1BA, GP1BB, GP9,
GPR151, GPR183, GPR35, GPR42, GPR65, GPRASP1, GPRC6A, GPX1, GPX3, GRAP2, GREB1, GRID1, GRK2, GRK5, GRM1, GRN, GRP, GSDMA, GSDMB, GSDMD, GSN, GSPT1, GSR, GSTA1, GSTK1,
GSTM1, GSTM2, GSTO1, GSTO2, GSTP1, GSTT1, GSTT2B, GTF2H1, GTF2H4, GTF2H5, GZMB, H4C1, H4C11, H4C12, H4C13, H4C14, H4C15, H4C16, H4C2, H4C3, H4C4, H4C5, H4C6, H4C8, H4C9,
HACD1, HACL2, HAS2, HAVCR1, HAVCR2, HCCS, HDAC1, HDAC2, HDAC4, HDAC6, HDAC7, HDAC9, HERC2, HES1, HEXB, HHIP, HIF1A, HIRA, HIVEP1, HLA-A, HLA-B, HLA-C, HLA-DOA, HLA-DPA1, HLA-DPB1,
HLA-DQA1, HLA-DQA2, HLA-DQB1, HLA-DQB2, HLA-DRA, HLA-DRB1, HLA-DRB3, HLA-DRB4, HLA-DRB5, HLA-G, HLX, HMGB1, HMGCR, HMOX1, HNF1A, HNMT, HOXD13, HP, HPGDS, HPX, HRH1, HRH4, HSD11B2, HSF1, HSH2D,
HSP90AA1, HSP90AB1, HSPA12B, HSPA1A, HSPA1B, HSPA4, HSPA5, HSPA9, HSPB1, HSPB2, HSPB3, HSPB6, HSPD1, HTR2A, HTR4, HYDIN, ICAM1, ICOS, ICOSLG, ID2, IDO1, IDS, IFIH1, IFNA1, IFNA13,
IFNAR2, IFNB1, IFNG, IFNGR2, IFNL1, IFNL2, IFNL3, IFNL4, IFRD1, IGF1, IGF1R, IGFBP1, IGFBP3, IGFBP4, IKZF3, IKZF4, IL10, IL11, IL12A, IL12B, IL12RB1, IL12RB2, IL13, IL13RA1, IL13RA2,
IL15, IL16, IL17A, IL17D, IL17F, IL17RA, IL17RB, IL18, IL18BP, IL18R1, IL18RAP, IL19, IL1A, IL1B, IL1R1, IL1RAPL1, IL1RN, IL2, IL20RA, IL21, IL21R, IL22, IL23A, IL23R, IL25,
IL27, IL27RA, IL2RA, IL2RB, IL3, IL31, IL32, IL33, IL33R, IL37, IL38, IL4, IL4R, IL5, IL5RA, IL6, IL6R, IL6ST, IL7, IL7R, IL9, IL9R, ILDR1, ILF3, IMPACT,
ING1, INHA, INHBA, INPP4A, INSIG2, INSRR, IPO13, IRAG1, IRAK1, IRAK3, IRAK4, IRF1, IRF2, IRF3, IRF4, IRF5, IRF7, IRGM, ISG15, ISG20, ISYNA1, ITCH, ITGA4, ITGA7, ITGA8,
ITGAE, ITGAL, ITGAM, ITGAX, ITGB2, ITGB3, ITGB4, ITGB6, ITGB7, ITGB8, ITK, ITLN1, ITPKA, ITPR1, ITPR3, ITSN2, JAG1, JAG2, JAK1, JAK3, JAKMIP1, JAZF1, JMJD1C, JUN, JUNB,
JUND, KALRN, KAT5, KCND3, KCNE4, KCNIP3, KCNIP4, KCNMB1, KCNQ5, KCNS3, KDR, KEAP1, KHDRBS1, KIDINS220, KIF11, KIF16B, KIF3A, KIR2DL4, KIT, KITLG, KLF4, KLK1, KLK11, KLK15, KLK3,
KLKB1, KLRB1, KLRD1, KLRF1, KNG1, KNTC1, KRT19, KRT20, KRT34, KRT7, KRT81, LACC1, LAG3, LAMA1, LAMA4, LAMA5, LANCL1, LAT, LBP, LBR, LCN2, LCT, LDLR, LELP1, LEP,
LEPR, LGALS1, LGALS3, LGALS3BP, LGALS7, LGALS7B, LGALS9, LGR6, LIF, LIFR, LIG4, LILRB4, LIPA, LMO2, LNPEP, LOC102723996, LOC102724197, LOC105372267, LOC653486, LOX, LPA, LPAR2, LPAR3, LPCAT1, LPCAT3,
LPIN2, LPP, LRBA, LRP1, LRP2BP, LRPPRC, LRRC32, LRRC56, LRRK2, LRRN2, LSM2, LTA, LTA4H, LTB, LTB4R, LTB4R2, LTC4S, LUC7L2, LY86, LY96, LYNX1, LZTR1, MAML3, MANBA, MAP2K3,
MAP2K7, MAP3K1, MAP4K4, MAP6, MAPK1, MAPK14, MAPK3, MAPK8, MAPK9, MAPKAPK2, MARCHF1, MARCHF3, MARCKS, MARK2, MAS1, MAT2B, MBD2, MBL2, MBP, MC4R, MCAM, MCC, MCIDAS, MDFI, MED1,
MED24, MEFV, MET, MFAP1, MFGE8, MICB, MID1, MIF, MKNK1, MLKL, MLLT3, MMEL1, MMP1, MMP10, MMP12, MMP13, MMP19, MMP2, MMP7, MMP8, MMP9, MMRN1, MOK, MOXD1, MPO,
MPP7, MPPE1, MRC1, MRGPRF, MRGPRX1, MRGPRX2, MRGPRX3, MRGPRX4, MRI1, MROH7, MRPL44, MS4A1, MS4A2, MS4A3, MSC, MSR1, MST1, MT-CO1, MT-CO2, MTFMT, MTHFR, MTNR1A, MTOR, MTTP, MUC1,
MUC15, MUC19, MUC2, MUC22, MUC5AC, MUC5B, MUC7, MUCL3, MUSK, MYB, MYC, MYD88, MYDGF, MYH11, MYH15, MYLK, MYRF, MZF1, NADSYN1, NAT1, NAT2, NBR1, NDFIP1, NEDD4L, NEDD9,
NEGR1, NEK9, NES, NEUROD1, NFATC1, NFATC2, NFATC4, NFE2L2, NFIA, NFIL3, NFKB1, NFKB2, NFKBIA, NGF, NHS, NIBAN1, NKX2-1, NLRC4, NLRP1, NLRP3, NLRP4, NME8, NOD1, NOD2, NODAL,
NOL3, NOS1, NOS2, NOS3, NOTCH1, NOTCH4, NOX4, NPPA, NPS, NPSR1, NPY, NQO1, NR0B2, NR1I2, NR3C1, NR4A1, NR4A3, NR5A1, NRG1, NRP1, NRP2, NRROS, NSFL1C, NSUN2, NT5E,
NTF3, NTF4, NTRK1, NTS, NUDT10, NUFIP2, NUP62, OAS2, OBSCN, ODAD1, ODAD2, ODAD3, ODAD4, ODC1, OFD1, OGG1, OPN3, OPRK1, OPRL1, OR12D3, OR5V1, ORAI1, ORM1, ORMDL1, ORMDL2,
ORMDL3, OSM, OTOG, OTULINL, OVOL1, OXA1L, OXER1, OXTR, P2RX7, P2RY12, PAFAH1B1, PAG1, PAK1, PAMR1, PARD3B, PARP1, PARP14, PARP9, PBX2, PCBD1, PCDH1, PCNA, PDCD1, PDCD4, PDCD5,
PDE11A, PDE4A, PDE4B, PDE4D, PDE7A, PDGFA, PDGFB, PDGFD, PDGFRA, PDGFRB, PDIA3, PDZRN4, PEBP1, PECAM1, PEPD, PEX14, PEX5, PF4, PGAP3, PGD, PGF, PGM3, PGP, PGR, PGRMC1,
PHEX, PHF11, PHF19, PHF5A, PI3, PIGR, PIGX, PIK3CA, PIK3CB, PIK3CD, PIK3CG, PIK3R1, PIM2, PIN1, PINX1, PIP5K1B, PITPNC1, PITX1, PKDCC, PLA2G10, PLA2G1B, PLA2G2A, PLA2G4A, PLA2G4C, PLA2G6,
PLA2G7, PLA2R1, PLAAT4, PLAU, PLAUR, PLCG1, PLD1, PLEK, PLEKHG4B, PLG, PM20D1, PMCH, PMEL, PNN, PNOC, PNPLA3, POLDIP2, POLI, POLR2M, POM121L2, POMC, PON1, PON2, POR, POSTN,
POTEF, POTEM, PPARA, PPARG, PPARGC1A, PPARGC1B, PPBP, PPIA, PPIG, PPP1R12A, PPP1R12B, PPP1R1A, PPP1R3F, PPP2CA, PQBP1, PRF1, PRG2, PRICKLE2, PRKCA, PRKCB, PRKCE, PRKCQ, PRKD1, PRKG1, PRMT1,
PRMT2, PRMT3, PRMT5, PRNP, PROC, PROCR, PRORP, PRPF19, PRR5L, PRRT2, PRSS35, PSIP1, PSMA3, PSMB6, PSMC6, PSMD3, PSMD7, PSORS1C1, PTAFR, PTCH1, PTCHD3, PTEN, PTGDR, PTGDR2, PTGDS,
PTGER1, PTGER2, PTGER3, PTGER4, PTGES, PTGIR, PTGS1, PTGS2, PTH, PTK2, PTK2B, PTPA, PTPN11, PTPN2, PTPN22, PTPN6, PTPRC, PTPRD, PTPRE, PTPRK, PTS, PTTG1IP, PTX3, PUS10, PYCARD,
PYHIN1, RAB1A, RAB27A, RAB40B, RAB5A, RAB5B, RABEPK, RAC1, RACK1, RAD50, RAD51B, RAF1, RAG1, RAMP1, RAPGEF6, RAPSN, RARA, RARRES2, RASGRF1, RASGRP4, RBFOX2, RBM45, RBP4, RBP7, RBPJ,
RCC1, RELA, REN, RERE, RETNLB, RFC2, RGMB, RGS2, RGS22, RGS4, RGS7BP, RHO, RHOA, RIGI, RIOX2, RIPK2, RIPOR2, RMI2, RNASE2, RNASE3, RNF111, RNF19A, ROBO1, ROBO3, RORA,
ROS1, RPE65, RPGR, RPLP0, RPS20, RPS3, RPSA, RPTN, RRBP1, RREB1, RSAD2, RSPH1, RSPH3, RSPH4A, RSPH9, RTEL1, RTTN, RUNX1, RUNX2, RUNX3, RYR2, S100A1, S100A12, S100A4, S100A5,
S100A8, S100A9, S100B, S1PR1, S1PR3, SAA1, SAA2, SAGE1, SAT1, SAXO1, SBNO2, SCARB2, SCD, SCGB1A1, SCGB1C1, SCGB3A1, SCGB3A2, SCLY, SCN10A, SCN4A, SCN8A, SCYL1, SDC4, SDF2, SDF4,
SDHD, SEC14L3, SEC23B, SEC24C, SELE, SELENOS, SELL, SELP, SEMA3A, SEMA3E, SEMA4A, SEMA4D, SEMA7A, SEPTIN4, SEPTIN8, SERBP1, SERPINA1, SERPINA3, SERPINB10, SERPINB2, SERPINB3, SERPINB4, SERPINB6, SERPINB7, SERPINE1,
SERPINE2, SERPINF2, SERPING1, SETBP1, SFRP4, SFRP5, SFSWAP, SFTPA1, SFTPA2, SFTPB, SFTPC, SFTPD, SGSM3, SH2B1, SH3PXD2A, SHBG, SHH, SIGIRR, SIGLEC1, SIGLEC14, SIGLEC8, SIGLEC9, SIK2, SIK3, SIRT1,
SIRT2, SIRT6, SIRT7, SIX1, SIX3, SKP1, SLC11A1, SLC12A2, SLC16A7, SLC17A5, SLC18A3, SLC22A1, SLC22A2, SLC22A4, SLC22A5, SLC24A3, SLC25A20, SLC26A3, SLC26A4, SLC26A9, SLC27A4, SLC27A5, SLC2A1, SLC2A10, SLC30A8,
SLC33A1, SLC38A1, SLC38A2, SLC45A2, SLC52A1, SLC52A2, SLC5A12, SLC5A7, SLC5A8, SLC6A12, SLC6A15, SLC6A4, SLC6A7, SLC7A2, SLC8A1, SLCO2B1, SLCO6A1, SLPI, SLURP1, SMAD2, SMAD3, SMAD7, SMAP2, SMARCA4, SMN1,
SMN2, SMOX, SMPD1, SNRNP70, SOAT1, SOCS1, SOCS3, SOCS5, SOD1, SOD2, SOD3, SORBS1, SOSTDC1, SOX17, SOX5, SP1, SPAG1, SPAG11A, SPAG11B, SPARC, SPATA31F3, SPATA32, SPATS2L, SPDEF, SPEN,
SPINK5, SPP1, SPRR2B, SPSB1, SQSTM1, SRA1, SRP9, SRR, SSRP1, SSTR4, ST13, ST6GAL1, STAT1, STAT2, STAT3, STAT4, STAT5A, STAT5B, STAT6, STATH, STC1, STIM1, STIP1, STK10, STK11,
STK36, STOML2, STS, STX1B, SUFU, SULT1A3, SYK, SYNPO2, SYT1, TAAR6, TAB1, TAB2, TAC1, TAC3, TAC4, TACR1, TACR2, TADA1, TADA2A, TAFAZZIN, TAGAP, TAGLN, TAGLN2, TAL1, TALDO1,
TAMALIN, TAP1, TAP2, TAPBP, TARP, TAS2R10, TAS2R14, TATDN1, TBCD, TBK1, TBL1X, TBL1XR1, TBPL1, TBX1, TBX21, TBXA2R, TBXAS1, TCF7, TDRKH, TEK, TENM3, TERT, TESPA1, TET1, TFF1,
TFF2, TFRC, TGFA, TGFB1, TGFB2, TGFBR1, TGFBR2, TGFBR3, TGIF1, TGM2, TH, THBD, THBS1, THBS2, THEMIS, THSD7A, TIMD4, TIMELESS, TIMMDC1, TIMP1, TIMP2, TIMP3, TIPE2, TJP1, TLE4,
TLN1, TLR1, TLR10, TLR2, TLR3, TLR4, TLR5, TLR6, TLR7, TLR8, TLR9, TM7SF2, TMEM178A, TMEM18, TMEM196, TMEM219, TMEM258, TMEM26, TMPRSS11D, TMTC2, TNC, TNF, TNFAIP3, TNFAIP8, TNFRSF11A,
TNFRSF11B, TNFRSF12A, TNFRSF13B, TNFRSF14, TNFRSF18, TNFRSF1A, TNFRSF4, TNFRSF6B, TNFRSF8, TNFRSF9, TNFSF10, TNFSF13, TNFSF13B, TNFSF14, TNFSF15, TNFSF4, TNIP1, TNNI3, TNRC6C, TNS1, TOLLIP, TP53, TP63, TPI1, TPR,
TPSAB1, TPSD1, TPT1, TRAF2, TRAF3IP2, TRAF6, TRAT1, TREM1, TRG, TRIM26, TRIM37, TRIM8, TRPA1, TRPC1, TRPC3, TRPM7, TRPM8, TRPV1, TRPV4, TSBP1, TSC22D3, TSFM, TSLP, TSPO, TUBA1B,
TUBB4B, TUFM, TUG1, TWIST1, TXN, TXNIP, TXNRD3, TYRO3, TYRP1, UBAC2, UBASH3B, UBE2QL1, UBE2Z, UBE3C, UBQLN4, UCN, UFD1, UGT1A1, UGT1A3, UGT1A6, UHRF2, USE1, USF1, USF2, USO1,
USP38, UTS2, UVRAG, VAV1, VAV3, VCAM1, VDR, VEGFA, VIM, VIP, VLDLR, VNN1, VOPP1, VPS13D, VSIR, VTN, WASF1, WASF2, WASF3, WDHD1, WDPCP, WDR20, WDR26, WDR36, WNK1,
WNT1, WNT10B, WNT7A, XBP1, XCL1, XCR1, XDH, XIAP, XKR6, XPR1, XRCC1, XRCC3, YAP1, YARS1, YY1, ZBTB10, ZBTB16, ZBTB38, ZBTB39, ZBTB46, ZC3H12A, ZDHHC24, ZFP36, ZFPM1, ZFPM2,
ZGLP1, ZIC1, ZIC2, ZMIZ1, ZMYM2, ZMYND10, ZNF311, ZNF331, ZNF365, ZNF432, ZNF614, ZNF618, ZNF652, ZNF71, ZNF841, ZPBP2, ZYX
